# immunoglobulin e

Organism: Homo sapiens
Source: Harmonizome dataset GAD Gene-Disease Associations
Set type: disease
Association: gene-disease associations curated from genetic association studies
Measurement: genetic association by data aggregation from genome-wide association and other genetic association studies

disease cluster belonging to disease group immune (Genetic Association Database)

Genes (8):
- ACKR1 (atypical chemokine receptor 1 (Duffy blood group))
- FCER1A (Fc epsilon receptor Ia)
- IL13 (interleukin 13)
- IL4R (interleukin 4 receptor)
- LPP (LIM domain containing preferred translocation partner in lipoma)
- NAB2 (NGFI-A binding protein 2)
- RAD50 (RAD50 double strand break repair protein)
- STAT6 (signal transducer and activator of transcription 6)
